Organism: Rattus norvegicus
Source: Alliance of Genome Resources disease annotations
Evidence codes: IEA electronic annotation

Associated genes (2):
- Stat5a (signal transducer and activator of transcription 5A): implicated via orthology, IEA based on stat5a (Dre)
- Stat5b (signal transducer and activator of transcription 5B): implicated via orthology, IEA based on STAT5B (Hsa), stat5a (Dre)

Disease: growth hormone insensitivity syndrome with immune dysregulation 1
A syndrome that is characterized by short stature due to insensitivity to growth hormone and that has material basis in homozygous mutation in the STAT5B gene on chromosome 17q21.
Identifier: DOID:0080836
Synonyms: GHISID1; growth hormone insensitivity due to postreceptor defect; growth hormone insensitivity syndrome with immune dysregulation 1, autosomal recessive; growth hormone insensitivity with immune dysregulation 1; growth hormone insensitivity with immune dysregulation 1, autosomal recessive; growth hormone insensitivity with immunodeficiency
Parent terms: is a autosomal recessive disease; is a Growth Hormone Insensitivity with Immune Dysregulation
